Organism: Saccharomyces cerevisiae S288C
Source: Gene Ontology annotations
Aspect: molecular function
Evidence codes: IEA electronic annotation

Genes annotated directly (1):
- DCS1: enables, IEA

GO term: 5'-(N(7)-methyl 5'-triphosphoguanosine)-[mRNA] diphosphatase activity
Catalysis of the reaction: a 5'-end (N2,N2,N7-trimethyl 5'-triphosphoguanosine)-ribonucleoside in mRNA + H2O = a 5'-end diphospho-ribonucleoside in mRNA + 2 H+ + N7-methyl-GMP. Can also use (N7-methyl 5'-triphosphoguanosine)-ribonucleoside in mRNA as a substrate.
Identifier: GO:0140932
Synonyms: m(7)GpppN m(7)GMP phosphohydrolase activity; m(7)GpppX diphosphatase activity; m(7)GpppX pyrophosphatase activity
Parent terms: is a pyrophosphatase activity
